Disease: fibrochondrogenesis 2
Species: Homo sapiens
Database: Rat Genome Database disease ontology annotations
Description: A fibrochondrogenesis that has material basis in homozygous or heterozygous mutation in the COL11A2 gene on chromosome 6p21.3.
Identifier: DOID:0080673
Synonyms: FBCG2
Parent terms: is a autosomal dominant disease; is a autosomal recessive disease; is a fibrochondrogenesis
Evidence codes: IAGP association of genotype and phenotype

Genes annotated directly (1):
- COL11A2 (collagen type XI alpha 2 chain): IAGP from ClinVar; IAGP from OMIM; IAGP from ClinVar PMID:10677296; 7 more
